Organism: Homo sapiens
Source: miEAA, GO Annotations indirect mature

microRNAs (137):
- hsa-let-7b-5p
- hsa-miR-5571-5p
- hsa-miR-873-3p
- hsa-miR-550a-5p
- hsa-miR-93-3p
- hsa-miR-596
- hsa-miR-6867-5p
- hsa-miR-6830-3p
- hsa-miR-484
- hsa-miR-532-3p
- hsa-miR-302b-5p
- hsa-miR-4522
- hsa-miR-6864-3p
- hsa-miR-297
- hsa-miR-23b-3p
- hsa-miR-4742-5p
- hsa-miR-296-3p
- hsa-miR-516a-3p
- hsa-miR-328-3p
- hsa-miR-381-3p
- hsa-miR-361-5p
- hsa-miR-186-5p
- hsa-miR-106b-5p
- hsa-miR-376a-3p
- hsa-miR-1285-3p
- hsa-miR-4487
- hsa-miR-6874-5p
- hsa-miR-3121-5p
- hsa-miR-320a-3p
- hsa-miR-5189-5p
- hsa-miR-92a-3p
- hsa-miR-7977
- hsa-miR-574-5p
- hsa-miR-3616-5p
- hsa-miR-149-5p
- hsa-miR-10b-5p
- hsa-miR-520h
- hsa-miR-6888-3p
- hsa-miR-10a-5p
- hsa-miR-550b-2-5p
- hsa-miR-5011-5p
- hsa-miR-4652-3p
- hsa-miR-1271-3p
- hsa-miR-520g-3p
- hsa-miR-4691-3p
- hsa-let-7f-5p
- hsa-miR-338-5p
- hsa-miR-511-3p
- hsa-miR-6500-5p
- hsa-miR-615-3p
- hsa-miR-6864-5p
- hsa-miR-6514-5p
- hsa-miR-3120-5p
- hsa-miR-4436b-5p
- hsa-miR-302d-5p
- hsa-miR-4423-3p
- hsa-miR-17-5p
- hsa-miR-2115-5p
- hsa-miR-3664-5p
- hsa-miR-6849-3p
- hsa-let-7e-5p
- hsa-miR-7705
- hsa-miR-6889-3p
- hsa-miR-26b-5p
- hsa-miR-3609
- hsa-miR-208b-5p
- hsa-miR-8485
- hsa-miR-670-3p
- hsa-miR-30b-5p
- hsa-miR-331-3p
- hsa-miR-6126
- hsa-miR-5582-5p
- hsa-miR-573
- hsa-miR-3184-3p
- hsa-let-7i-5p
- hsa-miR-324-5p
- hsa-miR-1264
- hsa-miR-6807-5p
- hsa-let-7c-5p
- hsa-miR-30d-5p
- hsa-miR-6860
- hsa-miR-25-3p
- hsa-miR-155-5p
- hsa-miR-196a-3p
- hsa-miR-30c-5p
- hsa-miR-4269
- hsa-miR-4514
- hsa-miR-106a-5p
- hsa-miR-4802-5p
- hsa-miR-548ai
- hsa-miR-3116
- hsa-miR-3187-5p
- hsa-miR-15b-5p
- hsa-miR-550a-3-5p
- hsa-miR-3672
- hsa-miR-4635
- hsa-miR-30a-5p
- hsa-miR-4692
- hsa-miR-567
- hsa-miR-4252
- hsa-miR-27b-3p
- hsa-miR-30e-5p
- hsa-miR-3613-3p
- hsa-miR-4633-3p
- hsa-miR-208a-5p
- hsa-miR-5003-5p
- hsa-miR-548ah-5p
- hsa-miR-548ba
- hsa-miR-376b-3p
- hsa-miR-661
- hsa-let-7e-3p
- hsa-miR-193b-3p
- hsa-miR-6715b-5p
- hsa-miR-1277-5p
- hsa-miR-16-5p
- hsa-miR-511-5p
- hsa-miR-218-5p
- hsa-miR-190a-3p
- hsa-miR-196a-5p
- hsa-miR-612
- hsa-miR-140-5p
- hsa-miR-223-5p
- hsa-miR-8076
- hsa-miR-93-5p
- hsa-miR-3065-5p
- hsa-miR-3157-5p
- hsa-miR-4743-3p
- hsa-miR-548ag
- hsa-miR-570-5p
- hsa-miR-409-3p
- hsa-miR-493-3p
- hsa-miR-516b-3p
- hsa-miR-7162-5p
- hsa-miR-3622a-5p
- hsa-miR-1287-5p
- hsa-miR-939-3p
- hsa-miR-24-3p

microRNA set: metal-dependent deubiquitinase activity (GO:0140492)
